ribosome biogenesis (GO:0042254)
Danio rerio, FishEnrichr library GO Biological Process GeneRIF Predicted zscore

Set type: genes predicted for the term from their co-expression with genes already linked to it

Genes (93):
ajuba, ak2, alcamb, apela, arf1, arf5, aurka, aurkb, ccnd1, cdk1, cdk2, cdkn1ca, cdx4, cenpw, ddx27, ddx39ab, dhfr, dkc1, dld, dpy30, dtl, dvl2, eif1axb, eif3ha, eif4ebp3l,
elavl1a, esco2, etv4, ezh2, fbl, foxi1, gar1, glrx3, gpc4, gspt1l, hcfc1a, hdac1, hells, her8a, hes3, id1, kri1, metap2b, mthfd1b, naa10, naca, ncaph, nog1, nolc1, nom1,
nop10, nucleolin, nup62l, nusap1, nxt2, olig4, panx1a, pcna, pes1, plrg1, polr1c, polr1d, prim1, prmt6, prps1a, rac1a, rap1aa, rarab, ror2, rpl36, rps19, ruvbl1, ruvbl2, ryk, sae1,
sec13, selenoh, slc43a1a, smarca4a, smo, smyd5, snai1a, snu13b, sox19a, ssrp1a, tor1, tp53, ttk, unga, utp25, wdr36, wee1, ybx1
